Organism: Homo sapiens
Source: Enrichr library Rummagene kinases
Set type: gene sets mined from supplementary tables of open-access papers
Resource: https://rummagene.com/

Genes (30):
ACAP2 APLP2 BLOC1S6 CPEB4 CTNNA1 ECT2 ELAC2 ETV5 G3BP1 HIPK2 KAT6B KMT2A LMAN1 LMO7 LNPK NAA15 NBAS OTUD4 PDGFA PTPRG REL SMG1 SREK1 TENT2 UFL1
VAPB WASL ZBTB43 ZFP91 ZNF880

Set: PMC3369932-pgen.1002751.s026.pdf-5-PLK4 PLK4
Study: PMC3369932
